Transcription factor: ZSCAN9 (zinc finger and SCAN domain containing 9) (part 1 of 2)
Species: Homo sapiens
Database: TFLink, small- and large-scale evidence

Targets (5668):
A2M, AAAS, AADAT, AAGAB, AAMDC, AAMP, AANAT, AAR2, AARS1, AARS2, AARSD1, AATF, ABCA1, ABCA3, ABCB10, ABCB4, ABCB6, ABCB9, ABCC10, ABCC12, ABCC2, ABCC3, ABCC6, ABCD4, ABHD11,
ABHD12, ABHD13, ABHD14B, ABHD16A, ABHD18, ABHD5, ABI2, ABITRAM, ABR, ABRAXAS2, ABTB2, ACAA1, ACACA, ACACB, ACAD11, ACAD9, ACADM, ACADSB, ACAP2, ACAT2, ACBD4, ACBD5, ACBD7, ACER2, ACIN1,
ACKR2, ACO2, ACOT1, ACOT13, ACOT7, ACOX2, ACP2, ACP3, ACSF3, ACSL3, ACSL4, ACSL5, ACSL6, ACSM1, ACSM2B, ACSS2, ACSS3, ACTG1, ACTL6B, ACTMAP, ACTN4, ACTR3, ACTR6, ACVR1, ACVR1C,
ACVR2A, ACY1, ACYP2, ADA, ADAM11, ADAM15, ADAM22, ADAM28, ADAMTSL4, ADAP2, ADARB1, ADAT1, ADAT2, ADAT3, ADCK5, ADCY7, ADCY9, ADD3, ADGRA3, ADGRB3, ADGRF3, ADGRG3, ADH4, ADHFE1, ADM,
ADNP, ADPRS, ADRA1D, ADRA2A, ADRM1, ADSS1, ADSS2, AEBP2, AEN, AFF1, AFG3L2, AFMID, AFP, AGBL5, AGFG1, AGGF1, AGK, AGL, AGMAT, AGO2, AGPAT1, AGPAT3, AGTPBP1, AGXT, AHCTF1,
AHCY, AHCYL1, AHDC1, AHI1, AHNAK, AHR, AHSA1, AHSA2P, AHSG, AIDA, AIFM1, AIFM2, AIMP1, AIMP2, AJUBA, AK4, AK6, AK7, AKAIN1, AKAP1, AKAP11, AKAP13, AKAP17A, AKAP19, AKAP7,
AKAP9, AKIRIN1, AKIRIN2, AKR1A1, AKR1B1, AKR1C1, AKR1C3, AKR1C4, AKR7A2, AKT1S1, AKT2, ALAD, ALAS1, ALB, ALCAM, ALDH1B1, ALDH3A2, ALDH3B1, ALDH6A1, ALDH7A1, ALDH9A1, ALDOA, ALDOC, ALG1, ALG10,
ALG10B, ALG11, ALG12, ALG3, ALG6, ALG8, ALKBH1, ALKBH2, ALKBH3, ALOXE3, ALYREF, AMBP, AMBRA1, AMD1, AMFR, AMMECR1L, AMOTL2, ANAPC11, ANAPC15, ANAPC16, ANAPC2, ANAPC4, ANAPC5, ANAPC7, ANGPTL8,
ANKAR, ANKEF1, ANKHD1, ANKHD1-EIF4EBP3, ANKLE2, ANKMY1, ANKMY2, ANKRA2, ANKRD11, ANKRD12, ANKRD13C, ANKRD13C-DT, ANKRD20A4P, ANKRD23, ANKRD24, ANKRD28, ANKRD36C, ANKRD37, ANKRD39, ANKRD40, ANKRD46, ANKRD54, ANKS1A, ANKS3, ANKS4B,
ANKS6, ANO10, ANO6, ANO8, ANP32B, ANP32E, ANXA2, ANXA5, ANXA9, AOC2, AOPEP, AP1B1, AP1G1, AP1G2, AP2A2, AP2B1, AP2M1, AP2S1, AP3B1, AP3B2, AP3M2, AP3S1, AP3S2, AP4B1, AP4E1,
AP4M1, AP5M1, APAF1, APBA1, APBA3, APBB1, APBB2, APEH, APH1A, APIP, APLP2, APMAP, APOA1, APOA2, APOA5, APOB, APOBEC3C, APOBEC3D, APOC1, APOC2, APOC3, APOC4, APOE, APOH, APOL1,
APOL2, APOLD1, APOO, APP, APPBP2, APPL1, APRT, APTX, AQP5, AQP7, AQR, ARAP1, AREL1, ARF3, ARF5, ARF6, ARFGAP1, ARFGAP3, ARFGEF3, ARFRP1, ARHGAP11B, ARHGAP23, ARHGAP24, ARHGAP4, ARHGAP40,
ARHGAP45, ARHGAP5, ARHGDIA, ARHGEF1, ARHGEF10L, ARHGEF11, ARHGEF12, ARHGEF16, ARHGEF17, ARHGEF18, ARHGEF19, ARHGEF2, ARHGEF28, ARHGEF39, ARHGEF7, ARID1A, ARID1B, ARID3B, ARID4B, ARID5A, ARID5B, ARIH1, ARIH2, ARK2N, ARL13B,
ARL15, ARL17A, ARL2, ARL2-SNX15, ARL2BP, ARL4A, ARL4D, ARL5B, ARL6IP1, ARL6IP4, ARL6IP5, ARMC12, ARMC5, ARMC6, ARMC7, ARMC9, ARMH3, ARPC1B, ARPC2, ARPC4, ARPC4-TTLL3, ARPC5L, ARPP19, ARRB1, ARRDC2,
ARRDC3, ARRDC4, ARSB, ARSF, ART5, ARV1, ARVCF, ARX, ASAH1, ASAP1, ASB1, ASB6, ASCC1, ASCC3, ASF1A, ASF1B, ASGR1, ASGR2, ASH1L, ASH2L, ASIC3, ASL, ASMTL, ASNS, ASPH,
ASPHD1, ASPSCR1, ASS1, ASXL1, ASXL2, ATAD2, ATAD2B, ATAD3B, ATAD5, ATF1, ATF3, ATF5, ATF6, ATF7-NPFF, ATF7IP, ATF7IP2, ATG12, ATG13, ATG14, ATG16L1, ATG16L2, ATG4B, ATG5, ATL2, ATM,
ATMIN, ATN1, ATOSA, ATOX1, ATP10D, ATP11A, ATP11C, ATP13A1, ATP13A3, ATP13A4, ATP1A1, ATP1B1, ATP1B3, ATP23, ATP2A2, ATP2C1, ATP5F1A, ATP5MC2, ATP5MF, ATP5MF-PTCD1, ATP5MJ, ATP5PD, ATP6V0A1, ATP6V0A2, ATP6V0C,
ATP6V1B2, ATP6V1C1, ATP6V1F, ATP6V1G1, ATP6V1H, ATP7A, ATP7B, ATP8B3, ATPAF1, ATR, ATRIP, ATRN, ATXN1, ATXN2L, ATXN7, ATXN7L3, AUP1, AURKA, AURKAIP1, AURKB, AVL9, AVPI1, AXDND1, AXIN2, AXL,
AZGP1, AZI2, AZIN1, B2M, B3GAT3, B3GNT2, B3GNT8, B4GALNT1, B4GALT2, B4GALT4, B4GALT5, B4GALT6, B4GAT1, BABAM1, BACH1, BAG5, BAIAP2, BAIAP2L1, BAMBI, BANF1, BANP, BAP1, BARHL1, BATF, BATF2,
BATF3, BAX, BAZ1A, BAZ1B, BAZ2A, BBIP1, BBLN, BBOX1, BBS1, BBS5, BCAR1, BCAT1, BCAT2, BCCIP, BCKDK, BCL2L11, BCL2L2, BCL6, BCL6B, BCL7B, BCL7C, BCL9L, BCO2, BCS1L, BDH2,
BECN1, BEND6, BEST1, BET1, BFAR, BFSP1, BICD1, BICDL1, BICDL2, BICRA, BICRAL, BIN1, BIRC2, BIRC3, BIRC6, BKGD, BLOC1S1, BLOC1S2, BLOC1S5, BLOC1S5-TXNDC5, BLTP2, BLTP3A, BLVRA, BMERB1, BMF,
BMI1, BMP4, BMPR1A, BMPR2, BMS1, BNIP2, BNIP3, BOD1L1, BOLA1, BORA, BORCS5, BORCS7, BORCS7-ASMT, BPGM, BPHL, BPIFB2, BPTF, BRD10, BRD2, BRD3, BRD8, BRF2, BRI3, BRIX1, BRK1,
BRME1, BRMS1, BROX, BRPF3, BSCL2, BSG, BST2, BSX, BTAF1, BTBD10, BTBD16, BTBD19, BTBD3, BTBD7, BTD, BTF3L4, BTG1, BTG2, BTG3, BTK, BTN3A1, BTRC, BUD13, BUD23, BZW1,
BZW2, C10orf143, C11orf52, C11orf65, C11orf68, C11orf98, C12orf57, C12orf76, C14orf119, C14orf93, C15orf61, C16orf86, C17orf58, C17orf67, C17orf75, C18orf54, C19orf12, C19orf38, C19orf53, C19orf73, C1D, C1orf105, C1orf122, C1orf159, C1orf198,
C1orf52, C1orf53, C1QBP, C1QL4, C1QTNF6, C1RL, C1S, C20orf203, C20orf204, C2CD4A, C2CD5, C2orf42, C2orf68, C2orf69, C2orf76, C3, C4BPA, C4orf36, C5, C5orf15, C5orf24, C5orf63, C6orf132, C6orf89, C7orf25,
C8orf76, C8orf82, CA10, CA2, CA5A, CAB39, CAB39L, CABLES1, CABP1, CACNG2, CACTIN, CACUL1, CACYBP, CADM1, CADM2, CADPS, CADPS2, CAGE1, CALB1, CALCOCO1, CALCOCO2, CALM1, CALM2, CALM3, CALML4,
CAMK2B, CAMK2D, CAMK2N1, CAMKK2, CAMLG, CAND1, CAP1, CAPN15, CAPNS1, CAPRIN1, CAPS2, CAPZB, CARD10, CARD19, CARD8, CARHSP1, CARMIL2, CARNMT1, CARS1, CARS2, CARTPT, CASC3, CASD1, CASKIN2, CASP10,
CASP3, CASP4, CASP7, CASP8, CASP9, CAST, CASTOR2, CASTOR3P, CASZ1, CATSPERG, CBFA2T2, CBFB, CBLB, CBLN2, CBLN3, CBX3, CBX4, CBX8, CC2D1A, CC2D2B, CCAR1, CCAR2, CCDC102B, CCDC107, CCDC117,
CCDC12, CCDC121, CCDC122, CCDC124, CCDC126, CCDC127, CCDC13, CCDC134, CCDC138, CCDC14, CCDC144NL, CCDC148, CCDC15, CCDC159, CCDC163, CCDC174, CCDC192, CCDC22, CCDC34, CCDC40, CCDC43, CCDC57, CCDC59, CCDC69, CCDC7,
CCDC82, CCDC83, CCDC85C, CCDC86, CCDC88A, CCDC88B, CCDC88C, CCDC9, CCDC92, CCDC9B, CCL15, CCL15-CCL14, CCL16, CCL20, CCN1, CCN2, CCNA2, CCNB2, CCNC, CCND1, CCND3, CCNDBP1, CCNE2, CCNG2, CCNL1,
CCNL2, CCNT2, CCNYL1, CCPG1, CCT3, CCT6A, CCT6B, CCT7, CCZ1, CCZ1B, CD247, CD2BP2, CD46, CD59, CD63, CD80, CD8A, CD99, CDC16, CDC25C, CDC27, CDC34, CDC37, CDC37L1, CDC40,
CDC42, CDC42BPA, CDC42EP1, CDC42EP4, CDC42SE1, CDC42SE2, CDC50A, CDC73, CDCA4, CDCA5, CDCA7, CDH2, CDH23, CDH24, CDHR2, CDIN1, CDIP1, CDIPT, CDK1, CDK11A, CDK12, CDK13, CDK17, CDK4, CDK5,
CDK5RAP1, CDKL3, CDKN1A, CDKN2A, CDKN2AIP, CDKN2C, CDKN2D, CDPF1, CDR2, CDT1, CDV3, CDYL, CEACAM1, CEBPB, CEBPG, CEBPZ, CELF1, CELF3, CELSR2, CELSR3, CEMP1, CENATAC, CENPA, CENPF, CENPK,
CENPM, CENPO, CENPT, CENPU, CENPV, CENPW, CEP104, CEP120, CEP126, CEP131, CEP15, CEP170B, CEP192, CEP250, CEP295, CEP55, CEP68, CEP76, CEP78, CEP89, CEP95, CEPT1, CERS2, CERS6, CERT1,
CES2, CES3, CETN3, CFAP206, CFAP276, CFAP36, CFAP43, CFAP65, CFAP69, CFAP97, CFAP99, CFB, CFDP1, CFL1, CFLAR, CGGBP1, CGRRF1, CHCHD1, CHCHD3, CHCHD6, CHCHD7, CHD1, CHD1L, CHD2, CHD4,
CHD6, CHD8, CHD9, CHDH, CHEK1, CHFR, CHGA, CHID1, CHLSN, CHMP1A, CHMP3, CHMP4B, CHMP4C, CHMP6, CHN2, CHP1, CHPF, CHPT1, CHRAC1, CHRNA2, CHRNA4, CHRNB2, CHST3, CHST8, CHSY1,
CHTF8, CHTOP, CHUK, CHURC1, CHURC1-FNTB, CIB4, CILK1, CIMIP2B, CIMIP2C, CIMIP5, CIRBP, CISD1, CISD2, CISH, CIT, CITED2, CITED4, CKAP2L, CKLF, CKLF-CMTM1, CKS1B, CLASP1, CLASRP, CLCN3, CLCN6,
CLCN7, CLDN1, CLDN14, CLDN16, CLDN6, CLDN7, CLEC16A, CLGN, CLHC1, CLIC1, CLIC4, CLIP1, CLK1, CLK2, CLK3, CLN3, CLN5, CLN6, CLN8, CLNS1A, CLOCK, CLP1, CLPB, CLPTM1L, CLTB,
CLU, CMBL, CMPK1, CMPK2, CMSS1, CMTM3, CMTM4, CMTM6, CMTM8, CMTR2, CNBD2, CNBP, CNGA1, CNGA4, CNIH1, CNIH2, CNIH3, CNIH4, CNKSR3, CNN2, CNN3, CNNM2, CNNM3, CNOT1, CNOT10,
CNOT12, CNOT2, CNOT7, CNOT8, CNP, CNPPD1, CNPY4, CNTNAP2, CNTNAP5, CNTRL, COA1, COA5, COA7, COA8, COASY, COG6, COG8, COIL, COL16A1, COL9A2, COLEC11, COMMD1, COMMD10, COMMD2, COMMD4,
COMMD6, COMMD7, COMMD9, COMT, COMTD1, COPA, COPB1, COPE, COPS4, COPS5, COPS6, COPS7A, COPS7B, COPS8, COPZ1, COQ10B, COQ5, COQ8B, CORO1A, CORO2A, CORO6, COTL1, COX10, COX11, COX15,
COX16, COX19, COX20, COX4I1, COX5A, COX5B, COX6B1, COX7A2, COX7A2L, COX7C, CP, CPB2, CPD, CPE, CPEB4, CPED1, CPLANE2, CPLX2, CPLX3, CPNE1, CPNE3, CPNE8, CPOX, CPQ, CPS1,
CPSF4, CPSF6, CPSF7, CPT2, CRADD, CRAT, CRCP, CREB1, CREB3L4, CREBL2, CRELD1, CRELD2, CREM, CRHR1, CRIM1, CRIPAK, CRIPT, CRIPTO, CRLF3, CRLS1, CROT, CRTC2, CRYBG1, CRYGC, CRYGS,
CRYM, CSF3R, CSGALNACT2, CSHL1, CSKMT, CSNK1D, CSNK1E, CSNK2A1, CSNK2A2, CSPP1, CSRNP2, CSRP1, CST3, CST5, CSTA, CSTB, CSTF1, CSTPP1, CTBS, CTC1, CTDSP1, CTDSP2, CTIF, CTNNA1, CTNNB1,
CTNNBL1, CTNND1, CTNS, CTPS2, CTR9, CTSA, CTSB, CTSD, CTSH, CTSL, CTSV, CTTN, CTU2, CTXN2, CUEDC1, CUEDC2, CUL2, CUL4A, CUL4B, CUL5, CUL7, CUTC, CUX1, CWC25, CWF19L1,
CWF19L2, CXCL12, CXCL17, CXCL2, CXXC5, CYB561A3, CYB561D1, CYB5A, CYB5D2, CYB5R3, CYB5R4, CYB5R5, CYBC1, CYCS, CYGB, CYP1A1, CYP27A1, CYP2E1, CYP2R1, CYP2U1, CYP3A43, CYP4F11, CYP4F12, CYP4F3, CYP51A1,
CYP7A1, CYP8B1, CYRIB, CYSTM1, CYTH1, D2HGDH, DAAM1, DAB2IP, DAGLB, DAPK2, DBF4, DBF4B, DBI, DBNL, DBP, DBR1, DCAF11, DCAF6, DCAF7, DCBLD2, DCLRE1B, DCP1A, DCP1B, DCP2, DCTD,
DCTN1, DCTN6, DCUN1D3, DCUN1D4, DCUN1D5, DCXR, DDB1, DDB2, DDHD1, DDIAS, DDIT3, DDIT4, DDR1, DDX1, DDX11, DDX18, DDX19B, DDX25, DDX3Y, DDX41, DDX46, DDX47, DDX49, DDX5, DDX51,
DDX52, DDX55, DDX56, DDX59, DEAF1, DECR1, DECR2, DEDD, DEDD2, DEF6, DEF8, DEGS1, DENND10, DENND2B, DENND4B, DENR, DEPDC4, DEPDC5, DEPDC7, DERL2, DERPC, DET1, DFFA, DFFB, DGAT1,
DGAT2, DGCR2, DGCR6L, DGCR8, DGKD, DGKE, DHDDS, DHODH, DHPS, DHRS1, DHRS2, DHRS4, DHRS4L2, DHTKD1, DHX15, DHX16, DHX30, DHX32, DHX33, DHX34, DHX36, DHX40, DHX8, DIABLO, DIAPH1,
DIDO1, DIMT1, DIO1, DIP2A, DIP2B, DIS3L2, DISC1, DISP2, DIXDC1, DKC1, DLAT, DLC1, DLG5, DLGAP4, DLL1, DLX2, DLX6, DMAC2, DMAC2L, DMAP1, DMKN, DMXL1, DNAAF19, DNAAF5, DNAAF8,
DNAAF9, DNAH11, DNAH14, DNAI1, DNAI7, DNAJA1, DNAJA2, DNAJB1, DNAJB11, DNAJB12, DNAJB2, DNAJB4, DNAJC11, DNAJC12, DNAJC16, DNAJC19, DNAJC2, DNAJC25, DNAJC25-GNG10, DNAJC27, DNAJC3, DNAJC30, DNAJC7, DNASE1, DNASE2,
DNER, DNLZ, DNM1, DNMT1, DNMT3A, DNPEP, DNPH1, DNTTIP2, DOCK6, DOHH, DOK4, DOK6, DOLK, DOLPP1, DOP1A, DOP1B, DOT1L, DPF1, DPF2, DPH1, DPH5, DPH7, DPP9, DPY19L1, DPY19L4,
DPY30, DPYSL2, DR1, DRAM1, DRAM2, DRAP1, DRC10, DRC2, DRC4, DRC9, DRD3, DRG2, DSN1, DSP, DST, DSTN, DSTYK, DTD2, DTNA, DTNBP1, DTWD1, DTWD2, DTX3L, DTX4, DUS1L,
DUS2, DUS3L, DUSP1, DUSP16, DUSP19, DUSP7, DUSP9, DUT, DVL3, DXO, DYM, DYNC1LI2, DYNC2H1, DYNC2I1, DYNLL1, DYNLL2, DYNLT1, DYNLT2, DYNLT4, DYRK3, DYRK4, DZANK1, E2F1, E2F2, E2F3,
E2F6, EAF2, EAPP, EARS2, EBAG9, EBNA1BP2, EBPL, ECE2, ECH1, ECHDC2, ECI1, ECPAS, ECSIT, ECT2, EDC4, EDEM3, EDF1, EEA1, EEF1A1, EEF1AKMT4, EEF1AKMT4-ECE2, EEF1B2, EEF1D, EEF1E1, EEF1G,
EEFSEC, EEIG1, EEPD1, EFCAB12, EFCAB13, EFCAB14, EFHC1, EFHD1, EFL1, EFNA1, EFNA2, EFNA3, EFNB2, EFTUD2, EGR1, EHBP1, EHD1, EHD2, EHD4, EHHADH, EHMT1, EI24, EID2, EIF1AD, EIF1B,
EIF2AK1, EIF2AK4, EIF2B1, EIF2B3, EIF2B4, EIF2B5, EIF2D, EIF2S3, EIF3A, EIF3B, EIF3D, EIF3E, EIF3F, EIF3G, EIF3K, EIF3M, EIF4A1, EIF4A3, EIF4B, EIF4E2, EIF4EBP2, EIF4EBP3, EIF4H, EIF5, EIF5A,
EIF5A2, EIF5B, EIF6, EIPR1, ELAC1, ELAC2, ELAPOR1, ELAVL1, ELF1, ELF2, ELF3, ELK4, ELL, ELL2, ELL3, ELMO2, ELMOD3, ELOA, ELOB, ELOC, ELOVL1, ELOVL2, ELOVL3, ELOVL6, ELP1,
EMC1, EMC3, EMC4, EMC7, EMC8, EMC9, EMD, EME1, EME2, EMG1, EMILIN2, EMP2, EMX1, ENAH, ENC1, ENDOG, ENGASE, ENKD1, ENKUR, ENO1, ENO3, ENOPH1, ENOSF1, ENOX2, ENTPD4,
ENTPD5, ENTPD6, EOGT, EP400, EP400P1, EPB41, EPB41L4B, EPB41L5, EPC1, EPCAM, EPHA2, EPHB4, EPHX1, EPHX2, EPM2A, EPM2AIP1, EPN1, EPN2, EPOR, EPS15, EPS8, EPS8L2, EPS8L3, ERBIN, ERC1,
ERCC1, ERCC4, ERCC5, ERF, ERGIC1, ERGIC3, ERI1, ERI2, ERMARD, ERN1, ERRFI1, ERV3-1, ESF1, ESPL1, ESRP2, ESRRA, ESYT3, ETAA1, ETFA, ETFBKMT, ETFRF1, ETHE1, ETNK1, ETV2, ETV4,
ETV5, ETV6, EVA1A, EVI5, EVL, EXD1, EXD3, EXOC2, EXOC3L1, EXOC5, EXOC6B, EXOC7, EXOC8, EXOSC10, EXOSC3, EXOSC6, EXT1, EXT2, EXTL1, EXTL2, EXTL3, EZH1, EZR, F10, F13B,
F2, F2RL1, FAABTP, FAAH, FAAH2, FAAP100, FAAP20, FAAP24, FABP1, FADD, FADS1, FADS3, FAH, FAHD2A, FAIM, FAM107B, FAM111B, FAM114A2, FAM117B, FAM120B, FAM133B, FAM135B, FAM13A, FAM13B, FAM151B,
FAM162A, FAM168B, FAM169A, FAM171A2, FAM174C, FAM182B, FAM186A, FAM187A, FAM193A, FAM193B, FAM20B, FAM20C, FAM219A, FAM220A, FAM222B, FAM227B, FAM228B, FAM234B, FAM237A, FAM3C, FAM43A, FAM47E, FAM53C, FAM76A, FAM86B1,
FAM8A1, FAN1, FANCA, FANCC, FANCD2, FANCE, FANCI, FANCL, FANK1, FARSA, FASN, FASTK, FASTKD2, FAT1, FAU, FBF1, FBL, FBLL1, FBLN1, FBXL12, FBXL15, FBXL17, FBXL18, FBXL19, FBXL4,
FBXL5, FBXL9P, FBXO11, FBXO15, FBXO2, FBXO21, FBXO22, FBXO24, FBXO25, FBXO27, FBXO3, FBXO30, FBXO31, FBXO32, FBXO34, FBXO38, FBXO4, FBXO43, FBXO44, FBXO46, FBXO6, FBXW8, FBXW9, FCF1, FCGRT,
FCHO1, FCHSD2, FDFT1, FDXR, FEM1A, FER, FGA, FGD4, FGF18, FGFR1, FGFR4, FGGY, FGL1, FHIP1B, FHL2, FHL3, FHOD1, FIBP, FILIP1L, FIP1L1, FIRRM, FITM2, FIZ1, FKBP1A, FKBP1B,
FKBP4, FKRP, FKSG59, FKTN, FLAD1, FLCN, FLII, FLNA, FLOT1, FLRT3, FLT3LG, FLYWCH1, FLYWCH2, FMNL1, FMNL2, FMNL3, FMR1, FN1, FN3K, FN3KRP, FNBP1, FNBP4, FNDC3A, FNDC3B, FNIP2,
FNTA, FNTB, FOS, FOSL2, FOXA1, FOXA2, FOXC1, FOXJ2, FOXJ3, FOXK2, FOXN2, FOXN3, FOXO1, FOXO3, FOXP1, FOXQ1, FPGT, FRA10AC1, FRAT2, FRG1, FRMD4B, FRRS1, FRS2, FRS3, FRYL,
FSD1, FSD1L, FST, FSTL3, FTCDNL1, FTH1, FTL, FUNDC2, FUS, FUT5, FUT6, FUT8, FXN, FXR2, FYN, FYRD1, FYTTD1, FZD1, FZD5, FZD6, FZD7, FZR1, G6PC1, G6PC3, GAA,
GAB1, GABARAP, GABARAPL1, GABARAPL2, GABBR1, GABPB1, GABRE, GAD1, GADD45A, GADD45B, GADD45GIP1, GAK, GALK2, GALM, GALNT11, GALNT12, GALT, GAN, GANAB, GAPDH, GAR1, GARS1, GART, GAS2, GATA2,
GATA4, GATAD1, GATAD2B, GATB, GATC, GATD1, GBF1, GBX2, GCFC2, GCH1, GCHFR, GCLC, GCLM, GCN1, GCNT1, GCNT2, GCNT3, GDAP1, GDF15, GDF5, GDF5-AS1, GDF9, GDI2, GDPD1, GDPGP1,
GEMIN6, GEMIN7, GEN1, GET1, GET3, GFAP, GFI1, GFI1B, GFM1, GFM2, GFUS, GGA2, GGCX, GGH, GGNBP2, GGPS1, GGT7, GH1, GHDC, GHRL, GIGYF2, GINS1, GINS2, GIPC1, GIT1,
GK, GLB1L, GLCCI1, GLCE, GLDC, GLI2, GLIPR1L1, GLMN, GLOD4, GLRA1, GLRA2, GLRX3, GLS, GLS2, GLUD1, GLUL, GLYR1, GM2A, GMDS, GMEB2, GMNN, GMPS, GNA11, GNA13, GNAI2,
GNAI3, GNAL, GNAS, GNB1, GNB1L, GNG4, GNL1, GNL2, GNL3L, GNPNAT1, GNPTAB, GNPTG, GOLGA2, GOLGA4, GOLGA7B, GOLGA8A, GOLGA8B, GOLPH3, GOLPH3L, GOPC, GORASP1, GORASP2, GOSR1, GOSR2, GOT2,
GPAT3, GPATCH11, GPATCH2, GPATCH4, GPBP1L1, GPCPD1, GPER1, GPHN, GPHRA, GPHRB, GPKOW, GPN1, GPN2, GPN3, GPR107, GPR108, GPR137, GPR146, GPR156, GPR158, GPR160, GPR17, GPR176, GPR19, GPR3,
GPR35, GPR37L1, GPR6, GPR78, GPRC5B, GPRC5C, GPS2, GPSM3, GPX1, GPX2, GPX4, GRAMD1A, GRAMD4, GRB2, GRIA2, GRIK4, GRIN1, GRINA, GRK3, GRK4, GRK6, GRM1, GRM2, GRPEL1, GRSF1,
GSDMD, GSDME, GSE1, GSKIP, GSN, GSPT1, GSR, GSTA4, GSTCD, GSTK1, GSTM3, GSTM4, GSX1, GTF2A2, GTF2B, GTF2E2, GTF2F2, GTF2H1, GTF2H2C, GTF2H3, GTF2H4, GTF2I, GTF3A, GTF3C3, GTF3C6,
GTPBP2, GTPBP3, GTPBP8, GUCD1, GUCY1A2, GUSB, GXYLT1, GZF1, H1-10, H1-2, H1-4, H2AC11, H2AC14, H2AC21, H2AZ1, H2AZ2, H2BC11, H2BC14, H2BC15, H2BC17, H2BC5, H3-3A, H3C1, H4C1, H6PD,
HAAO, HABP4, HACD1, HACE1, HACL1, HACL2, HADHA, HADHB, HAGH, HAL, HAPLN1, HAPSTR1, HARBI1, HARS1, HARS2, HAUS1, HAUS3, HAUS4, HAUS8, HAVCR1, HAX1, HBEGF, HBS1L, HDAC11, HDAC2,
HDAC4, HDAC5, HDDC3, HDGF, HDIP1, HEATR1, HEATR5A, HEBP1, HEBP2, HECTD1, HECTD3, HECTD4, HELB, HELLS, HELQ, HEMK1, HEMK2, HERC3, HERC5, HERPUD1, HES1, HEXA, HEXD, HEXIM1, HGD,
HHAT, HHATL, HHEX, HIBADH, HIBCH, HIC1, HID1, HIF1AN, HILPDA, HINFP, HIP1, HIRA, HIRIP3, HIVEP1, HJV, HK2, HLF, HLTF, HM13, HMCES, HMGA1, HMGA2, HMGB1, HMGCL, HMGCS1,
HMGN3, HMGN4, HMGXB3, HMGXB4, HMOX1, HNF1A, HNF4G, HNRNPA0, HNRNPA2B1, HNRNPA3, HNRNPAB, HNRNPDL, HNRNPF, HNRNPH1, HNRNPH3, HNRNPK, HNRNPL, HNRNPLL, HNRNPM, HNRNPR, HNRNPU, HNRNPUL1, HNRNPUL2, HNRNPUL2-BSCL2, HOMER2,
HOOK2, HOOK3, HOXA4, HOXC6, HOXC9, HP1BP3, HPCAL1, HPF1, HPN, HPR, HPS3, HPS4, HPS5, HRH3, HROB, HS1BP3, HS3ST2, HS3ST3B1, HS3ST5, HSBP1L1, HSD11B1L, HSD17B11, HSD17B12, HSD17B14, HSD17B2,
HSD3B7, HSF2BP, HSF4, HSP90AA1, HSP90AB1, HSP90B1, HSPA13, HSPA1A, HSPA1B, HSPA1L, HSPB1, HSPBP1, HSPD1, HSPE1, HSPE1-MOB4, HSPG2, HSPH1, HTD2, HTR1A, HTR5A, HTRA2, HTT, HUS1, HYAL2, HYAL4,
HYCC2, HYOU1, ICA1L, ICAM1, ICAM3, ICAM5, ICE1, ICE2, ICMT, ID1, ID2, IDE, IDH1, IDH3A, IDH3B, IER2, IER3IP1, IER5, IER5L, IFI6, IFITM2, IFNLR1, IFRD2, IFT122, IFT172,
IFT20, IFT46, IFT56, IFT74, IFT81, IFT88, IGDCC3, IGF1R, IGF2BP2, IGF2BP3, IGFALS, IGHMBP2, IGKV6D-41, IGLV11-55, IK, IKBIP, IKBKG, IKZF2, IKZF3, IL11RA, IL13RA1, IL17D, IL17RB, IL17RD, IL1R1,
IL1RAP, IL22RA1, IL23A, IL34, IL4I1, IL5, IL5RA, IL6R, IL6ST, ILF3, ILKAP, IMMP2L, IMP3, IMPA1, IMPDH2, INAVA, INCA1, ING1, INHA, INHBE, INKA2, INO80B, INO80B-WBP1, INO80C, INO80E,
INPP5A, INPPL1, INSR, INTS1, INTS10, INTS12, INTS14, INTS15, INTS5, INTS6, IP6K2, IPMK, IPO11, IPO13, IPO4, IPO7, IPO8, IPO9, IPPK, IQANK1, IQCB1, IQCH, IQCK, IQGAP2, IQGAP3,
IQSEC1, IREB2, IRF1, IRF2, IRF2BP2, IRF2BPL, IRF9, IRS1, ISCA2, ISG15, ISG20, ISG20L2, ISLR2, ISM2, ISOC1, ISOC2, IST1, ISYNA1, ITCH, ITFG2, ITGA2, ITGA3, ITGA7, ITGAL, ITGB1,
ITGB2, ITGB3BP, ITGB4, ITGB5, ITIH1, ITIH2, ITM2B, ITPKC, ITPR2, ITPR3, ITSN2, IVD, IZUMO4, JADE1, JAGN1, JAK3, JKAMP, JMJD1C, JMJD4, JMJD7, JOSD2, JPT1, JRK, JRKL, JSRP1,
JTB, JUN, JUP, KANK1, KANSL1, KANSL1L, KANSL2, KANSL3, KARS1, KAT14, KAT2A, KAT5, KAT6A, KAT6B, KATNA1, KATNAL2, KAZALD1, KBTBD3, KBTBD4, KBTBD7, KCNAB2, KCNB1, KCNC1, KCNC3, KCNE3,
KCNG3, KCNH1, KCNH6, KCNJ4, KCNK12, KCNQ2, KCNS2, KCTD10, KCTD11, KCTD13, KCTD14, KCTD18, KCTD19, KCTD2, KCTD20, KCTD5, KCTD6, KDELR1, KDF1, KDM1A, KDM2A, KDM2B, KDM3A, KDM3B, KDM4A,
KDM4B, KDM5B, KDM7A, KDM8, KDSR, KHDRBS3, KHNYN, KIAA0232, KIAA0513, KIAA0586, KIAA0753, KIAA1191, KIAA1217, KIAA1328, KIAA1671, KIAA1958, KIAA2013, KICS2, KIF11, KIF16B, KIF1B, KIF1C, KIF20A, KIF21A, KIF23,
KIF2A, KIF2C, KIF3B, KIF5B, KIFAP3, KIFC3, KITLG, KLC1, KLC2, KLF10, KLF11, KLF13, KLF16, KLF3, KLF6, KLHDC10, KLHDC2, KLHL12, KLHL17, KLHL2, KLHL21, KLHL26, KLHL27, KLHL7, KLHL9,
KLLN, KLRG1, KMO, KMT2C, KMT2D, KMT5B, KNL1, KNOP1, KNTC1, KPNA2, KPNA3, KPNB1, KPTN, KRABD5, KRAS, KRI1, KRT10, KRT10-AS1, KRT18, KRT8, KRTCAP2, KRTDAP, KYAT1, KYAT3, L2HGDH,
L3HYPDH, L3MBTL1, L3MBTL2, LACC1, LACTB2, LAMB2, LAMC1, LAMC3, LAMP1, LAMP2, LAMTOR2, LAMTOR3, LANCL1, LAP3, LARGE1, LARP4B, LASP1, LATS1, LBHD1, LCN8, LDB1, LDHA, LDHD, LDLR, LEAP2,
LEMD3, LENG8, LEPR, LEPROT, LFNG, LGALS1, LGALS3BP, LGALS8, LGMN, LGR4, LGR5, LHFPL4, LHFPL5, LHX3, LIAS, LIG4, LIMD1, LIMS1, LIN52, LIN54, LIN7C, LLGL1, LMAN2, LMBR1, LMBR1L,
LMCD1, LMF1, LMF2, LMNA, LMNTD2, LMO7, LMTK1, LMTK2, LNPEP, LNX2, LONP2, LONRF1, LONRF3, LOX, LPAR6, LPIN1, LPIN2, LPP, LRAT, LRCH3, LRCH4, LRIG1, LRMDA, LRP12, LRP2BP,
LRP3, LRP6, LRPAP1, LRRC23, LRRC28, LRRC36, LRRC37A3, LRRC40, LRRC58, LRRC71, LRRC75B, LRRC8A, LRRC8D, LRRIQ3, LRSAM1, LSAMP, LSM10, LSM11, LSM14A, LSM14B, LSM5, LSM7, LSP1, LSR, LSS,
LTA4H, LTAP1, LTBP1, LTBP3, LTBR, LTO1, LUC7L, LUC7L2, LUC7L3, LUZP1, LY6G5C, LYPLAL1, LYRM1, LYSMD1, LYST, LYZ, LZTR1, M6PR, MAB21L3, MACF1, MACO1, MACROH2A1, MAD1L1, MAD2L1BP, MADCAM1,
MADD, MAF1, MAFB, MAFF, MAFK, MAGEE1, MAGI3, MAGOH, MAIP1, MAK16, MALSU1, MALT1, MAMDC2, MAML1, MAML2, MAMSTR, MAN1A1, MAN2A2, MAN2B1, MAN2C1, MANEAL, MAOA, MAP1LC3B, MAP2, MAP2K1,
MAP2K2, MAP2K3, MAP2K5, MAP3K11, MAP3K13, MAP3K2, MAP3K4, MAP3K7, MAP3K8, MAP3K9, MAP4, MAP4K1, MAP4K3, MAP7D1, MAPK11, MAPK6, MAPK8, MAPK8IP1, MAPK8IP2, MAPKAP1, MAPKAPK3, MAPKAPK5, MAPKBP1, MAPRE1, MARCHF4,
MARCHF6, MARCHF7, MARCHF8, MARCHF9, MARCKS, MARCKSL1, MARK4, MARS2, MASP1, MASP2, MASTL, MAT1A, MAT2B, MAU2, MAX, MAZ, MBD2, MBD6, MBLAC2, MBNL1, MBNL2, MBNL3, MBTPS2, MC1R, MCAM,
MCAT, MCEE, MCF2L, MCFD2, MCL1, MCM3, MCM4, MCM5, MCM6, MCM7, MCM8, MCM9, MCMBP, MCOLN1, MCRIP2, MCU, MCUB, MCUR1, MDC1, MDH1B, MDH2, MDK, MDM2, MDM4, ME2,
MECR, MED12L, MED13, MED14, MED15, MED17, MED18, MED19, MED21, MED22, MED24, MED26, MED4, MEF2A, MEIG1, MEIS1, MELK, MEMO1, MEPCE, MESD, MET, METAP1, METAP1D, METAP2, METTL14,
METTL15, METTL16, METTL18, METTL22, METTL25, METTL26, METTL2A, METTL2B, METTL3, METTL9, MEX3C, MEX3D, MFAP1, MFAP3, MFAP3L, MFGE8, MFN1, MFSD1, MFSD11, MFSD12, MFSD8, MGA, MGAT1, MGAT4A, MGAT5,
MGAT5B, MGME1, MGRN1, MGST2, MIA3, MICAL3, MICALL2, MICB, MICOS13, MICU2, MICU3, MIDN, MIEF1, MIER1, MIGA2, MINDY1, MINDY2, MINPP1, MIOS, MIPEP, MIS12, MISFA, MISP3, MITD1, MIX23,
MIXL1, MKKS, MKLN1, MKNK1, MKRN1, MKRN3, MLEC, MLF2, MLH1, MLKL, MLLT1, MLST8, MLXIPL, MLYCD, MMACHC, MMP17, MMS19, MNAT1, MNMIP1, MOB3A, MOB3C, MOCS1, MOGAT1, MOGAT2, MON1B,
MORC2, MORC3, MORF4L1, MOSPD1, MPC2, MPG, MPHOSPH10, MPHOSPH6, MPHOSPH8, MPI, MPLKIP, MPND, MPP1, MPPE1, MPST, MPZL3, MRFAP1, MRGBP, MRI1, MRM2, MRM3, MRO, MROH8, MRPL11, MRPL13,
MRPL14, MRPL16, MRPL17, MRPL18, MRPL20, MRPL21, MRPL22, MRPL24, MRPL27, MRPL28, MRPL3, MRPL30, MRPL35, MRPL36, MRPL37, MRPL38, MRPL39, MRPL40, MRPL44, MRPL45, MRPL46, MRPL48, MRPL49, MRPL51, MRPL52,
MRPL54, MRPL55, MRPL58, MRPL9, MRPS10, MRPS11, MRPS15, MRPS17, MRPS18A, MRPS18B, MRPS18C, MRPS2, MRPS21, MRPS23, MRPS24, MRPS25, MRPS28, MRPS31, MRPS34, MRPS35, MRPS6, MRPS9, MRRF, MRS2, MSANTD2,
MSH5, MSI2, MSL1, MSL2, MSL3, MSMP, MST1, MSTO1, MSX1, MT2A, MTA1, MTA3, MTAP, MTARC2, MTBP, MTCH1, MTCL3, MTERF1, MTERF3, MTERF4, MTF1, MTF2, MTFMT, MTFP1, MTG2,
MTHFD1L, MTHFR, MTIF2, MTIF3, MTLN, MTMR2, MTOR, MTSS2, MTUS1, MTX2, MUC1, MUC13, MUS81, MVB12A, MVB12B, MVP, MX1, MXD4, MXI1, MXRA7, MYBBP1A, MYBL1, MYBL2, MYBPHL, MYC
